intellectual developmental disorder, X-linked, syndromic, Bain type
Homo sapiens, GenCC gene-disease validity submissions

Identifier: MONDO:0010512

Genes (1):
- HNRNPH2 (heterogeneous nuclear ribonucleoprotein H2): strong (x-linked, Labcorp Genetics (formerly Invitae)) PMID:27545675 PMID:30887513; strong (x-linked, G2P) PMID:27545675; strong (x-linked, PanelApp Australia) PMID:30887513 PMID:31236915; supportive (x-linked, Orphanet) PMID:27545675 PMID:31670473
